GO term: phagolysosome
Species: Dictyostelium discoideum
Database: Gene Ontology annotations
Description: A membrane-bounded intracellular vesicle formed by maturation of an early phagosome following the ingestion of particulate material by phagocytosis; during maturation, phagosomes acquire markers of late endosomes and lysosomes.
Identifier: GO:0032010
Parent terms: is a secondary lysosome; is a phagocytic vesicle
Child terms with annotated genes: phagolysosome membrane (9)
Aspect: cellular component
Evidence codes: HDA high-throughput direct assay; IDA direct assay; IEA electronic annotation

Genes annotated directly (37):
- act1 (hypothetical protein): is active in, IDA PMID:20052281 | located in, IEA
- act10 (hypothetical protein): located in, IDA PMID:20052281; IEA
- act11 (hypothetical protein): is active in, IDA PMID:20052281 | located in, IEA
- act12 (hypothetical protein): is active in, IDA PMID:20052281 | located in, IEA
- act13 (hypothetical protein): is active in, IDA PMID:20052281 | located in, IEA
- act14 (hypothetical protein): is active in, IDA PMID:20052281 | located in, IEA
- act15 (hypothetical protein): is active in, IDA PMID:20052281 | located in, IEA
- act16 (hypothetical protein): is active in, IDA PMID:20052281 | located in, IEA
- act17 (hypothetical protein): located in, IEA
- act19 (hypothetical protein): is active in, IDA PMID:20052281 | located in, IEA
- act2 (hypothetical protein): is active in, IDA PMID:20052281 | located in, IEA
- act20 (hypothetical protein): is active in, IDA PMID:20052281 | located in, IEA
- act21 (hypothetical protein): is active in, IDA PMID:20052281 | located in, IEA
- act22 (hypothetical protein): located in, IDA PMID:20052281; IEA
- act24 (hypothetical protein): located in, IEA
- act3 (hypothetical protein): located in, IDA PMID:20052281; IEA
- act4 (hypothetical protein): is active in, IDA PMID:20052281 | located in, IEA
- act5 (hypothetical protein): is active in, IDA PMID:20052281 | located in, IEA
- act6 (hypothetical protein): is active in, IDA PMID:20052281 | located in, IEA
- act7 (hypothetical protein): is active in, IDA PMID:20052281 | located in, IEA
- act8 (hypothetical protein): is active in, IDA PMID:20052281 | located in, IEA
- act9 (hypothetical protein): is active in, IDA PMID:20052281 | located in, IEA
- DDB_G0282067 (cation diffusion facilitator family protein): located in, IDA PMID:30404827
- DDB_G0291275 (hypothetical protein): located in, IDA PMID:22357942
- DDB_G0292878 (hypothetical protein): located in, IDA PMID:27647881
- drkC (DRK subfamily protein kinase): located in, IDA PMID:17664333
- fia (actin domain-containing protein): located in, IEA
- lmpA (lysosomal integral membrane glycoprotein): is active in, IDA PMID:16445684; IDA PMID:30054386
- lmpC (hypothetical protein): part of, HDA PMID:16926386
- lvsB (BEACH domain-containing protein): is active in, IDA PMID:17488289
- nramp1 (natural resistance-associated macrophage protein): located in, IDA PMID:16445684
- rab7A (Rab GTPase): colocalizes with, IDA PMID:16445684
- vacA (prohibitin domain-containing protein): part of, IDA PMID:16445684
- vps29 (metallophosphoesterase domain-containing protein): located in, IDA PMID:27647881
- vps32 (SNF7 family protein): located in, IDA (existence overlaps defense response to fungus) PMID:32457245
- vps5 (Phox domain-containing protein): part of, IDA PMID:27647881
- vti1A (v-SNARE family protein): located in, IDA PMID:16445684

Further genes annotated to more specific terms (8):
DDB_G0283355 DDB_G0267948 dicA DDB_G0276221 dhcA DDB_G0288569 vatB rpkA
